# dilated cardiomyopathy 3C

Organism: Rattus norvegicus
Source: Alliance of Genome Resources disease annotations
Evidence codes: IEA electronic annotation

A dilated cardiomyopathy that is characterized by severe arrhythmogenic dilated cardiomyopathy (DCM) with onset as young as the teen years but usually in the third to fifth decades of life and that has material basis in mutation in the gene encoding emerin (EMD) on chromosome Xq28.

Associated genes (1):
- Emd (emerin): implicated via orthology, IEA based on EMD (Hsa)

Identifier: DOID:0051073
Synonyms: CMD3C
Parent terms: is a X-linked monogenic disease; is a dilated cardiomyopathy
